Set: ZNF157
Species: Homo sapiens
Database: Harmonizome dataset JASPAR Predicted Human Transcription Factor Targets 2025
Link: https://ncbi.nlm.nih.gov/gene/7712
Set type: transcription factor
Association: target gene-transcription factor associations predicted using known transcription factor binding site motifs
Measurement: association by computational motif search

Genes (2500):
H4C15, SLC39A13-AS1, OPN4, CLEC1B, SOS1, PRLH, H3C7, POTEF, IL17F, ZFP69B, PYDC2, SEMA3A, C8A, CHMP4B, AQR, TMPRSS11A, FYB2, ZNF146, BBIP1, ARL14EPL, DEFB116, DNAJC7, AGAP4, CPB1, SLC22A2,
CWC27, CLDN23, CRISP1, IGF1, CCNYL1B, KRTAP10-6, H3-3A, MRTFB, OR4S2, RBPJ, KLHL20, MUSK, OR51G2, CYSLTR1, BPIFA3, PENK, LYG1, SEPSECS, EMCN, MAGOHB, ZNF260, RBL1, RAB19, HNRNPCL4, SULT1C3,
ERVMER34-1, NDP, GAD1, MICOS10, PAMR1, MYO1A, ABCC12, IL5, AKR1A1, SMC5, ZNF835, AVEN, SDHB, OR10A6, OR11H1, TOX4, CABCOCO1, SPATC1, AKTIP, KRTAP12-2, ANKRD37, CYP7A1, BLK, BTN3A3, PALM3,
ABLIM1, MSANTD3-TMEFF1, POLK, DDX56, CROCC2, KRTAP2-3, CFC1, CPHXL2, TRIM6-TRIM34, GCSAML, ST3GAL5, PSEN2, MYH16, NUGGC, TRMT11, SAXO5, TBX15, GBP5, CNOT6, TMEM210, OARD1, LDHAL6A, ACSM4, PARP16, RBM25,
OR11H12, LRRK2, LRP12, CD163L1, CXXC4, INO80B, UGT3A2, PCDHB11, OR6B1, CCR9, CYTL1, OR1S2, STON1-GTF2A1L, GPHB5, RNF7, LRRC70, CLDN10, CCDC198, DUSP12, NEUROD4, ORM1, ORM2, TRIQK, RORA, MT1B,
SAP30, TM4SF18, KERA, GIMAP2, RAPGEF3, CARD16, BTK, RPL36A, RBAK-RBAKDN, FBXO42, SZRD1, HYCC2, TNNC1, FGF7, GJE1, DDX18, PRR14, PAX9, PRDM11, ARMH2, SLAMF7, TRPV6, RHEBL1, CD226, SPNS1,
KRT36, RBM48, SPDYE8, SLC37A3, PCDHB16, SPTSSA, HERC3, SLC44A5, SPATA17, CC2D2A, FSD2, WBP1L, ZBED1, DHRSX, RPL27, BTN3A1, FBXO39, DBI, TXNDC9, WASHC4, IFT43, ZFR2, SLC25A15, EFCAB10, MGP,
SIAH3, H2BC12L, COL15A1, GOLT1A, CYYR1, ALMS1, MTMR7, TMIGD1, NLRP10, POU5F1B, GYPE, DEFB119, OR2L5, MYEF2, SLC12A1, FLG2, H2AC14, PHYHIP, CTXN2, VN1R5, GZMA, BNIP5, FLCN, TLL1, ZFAND4,
PARP15, SLC19A1, CHORDC1, PTRH2, LEAP2, SRGN, CNTN6, RAB26, PIK3R4, LRRC28, TUBA4B, UBN2, ADGRL3, ZIM3, FBXL15, TRIM22, TMEM126A, RAB43, OR10G7, PRR23D2, MAP2K5-DT, BMP15, UBL7, PTPRD, RPS23,
OR2T1, MCCC2, PAGE3, PSMB9, LPA, RFC4, THAP6, NTNG2, MYCN, TMEM276-ZFTRAF1, CLEC1A, BUB1B-PAK6, GOLGA1, SLC38A3, MKRN2OS, LRRC32, DRAM2, RGS20, VSX2, PLAAT4, IQCK, IFIT3, PRPS1L1, LCN15, FKBP4,
MRPL3, RBMY1D, ABI3BP, BLTP1, ST8SIA1, SYT12, CADPS2, ZFC3H1, LRRFIP2, TAS2R38, KRTAP5-11, LIPG, KRCC1, SERPINA9, MAP4K4, PIK3C2G, TRMT10C, PKHD1, TMCC2, GPSM3, UGT2A2, GNPDA1, RAET1E, OR13C3, ABCA4,
PLSCR2, ENOX2, FBXL12, LYVE1, COLEC11, SEPTIN8, SSX3, PLEKHS1, PTX4, ENTPD7, KCNIP2, FAM170A, GAST, ZNF638, ADAM12, SLCO1B3, TOMM40, TCEANC, SIPA1L2, DNAJA4, CEPT1, ACCS, FAABTP, ZNF444, ZNF226,
FA2H, NINL, FCAR, UTS2, CLNK, MPZ, RNASE7, ISY1-RAB43, EGFL7, KLHL41, MEIKIN, SRPX2, IMPA2, ATG101, PLPPR2, METAP2, IGSF6, FMO4, CAMK2B, DELE1, DPT, EEF1AKMT4-ECE2, MON2, RAP2C, PLA2G4A,
SMNDC1, H2BC4, LHFPL2, ZBTB3, HHLA1, PMEL, EML6, SPECC1, HBD, FCER1A, VCX3A, ATMIN, GRHL3, OR2T8, GPRC6A, LDLR, SPDL1, HESX1, ZNF25, LYRM9, EFCAB12, SETD1A, FETUB, RNF222, RAB33B,
LRRC37A3, KLRC1, LDHD, RGL4, AFF4, TLK1, SLC2A8, ITLN2, HOXC11, PLS3, SLC35A5, ALPK3, CFAP36, DBF4B, NAA30, TSPAN4, OR2B2, DDX42, PRDX5, PFN2, GJA8, ADGRF4, CABLES1, SESN2, OR2B6,
FRG2C, CFAP65, CYLC1, ATOH1, NOC3L, IL2, BPY2C, WDR5, PRADC1, REXO5, GPA33, ACTRT1, METAP1, OR2B3, FAM107A, IL33R, IL18R1, ZNF639, FCSK, TBC1D3G, DUT-AS1, TECR, COPE, NSD1, ARFIP1,
FABP1, CASP12, SLC9A7, OR3A3, MMP24OS, ARHGAP9, POLR1B, DDR1, CNTLN, PCDHGA2, TUBAL3, PDE4D, FBXL22, GYG1, NEU4, PHF24, DHX40, PCDH18, FAR1, FIBIN, ELMO2, DMTF1, NR2E3, PLPP6, OR9H1,
SMCO1, DDX5, SLCO1A2, CLCA2, MFSD11, ERMN, ACOT1, SMAD3, UBTFL1, MIS18BP1, MDFIC, TMEM232, AIMP1, MASTL, ICE1, GPHRA, SLC35A1, RPL36A-HNRNPH2, KIF20B, ISG20L2, KCMF1, PRODH, SDC2, POLR2J3, UBE2D1,
DNAJC5, SEPTIN3, BOLA2B, GUCA1ANB-GUCA1A, RIN3, SENP6, RPL17-C18orf32, SLX1A, SLX1B, TRAPPC14, SLC6A16, MMP8, SV2C, ATOSA, BHLHE41, OTOL1, ELOVL1, NDST4, EXOSC7, ANO5, ABCC11, KCNH8, SPRR2B, SH3BGRL2, CCDC68,
TFEC, ACSS2, CCZ1B, GLG1, ARL17B, KLF18, MAP7D1, ARHGEF6, IRF1, ATP6V1B1, OR52E8, PRKDC, MCM4, MAPK7, MTIF3, OR13C4, LGALS7B, BPNT1, MSRA, CEP152, FXYD6-FXYD2, FAM153A, DHX38, KCNN4, TVP23C-CDRT4,
PITRM1, TOPBP1, KLB, PRAG1, MRPL37, CD300LG, FECH, CYB5R2, SLC25A38, MYEOV, NPIPB3, NPIPB4, LYZL1, TXNDC12, TYRP1, NUTM2G, OR51I1, ATP6V0A4, ANKRD22, PRR20E, MAN1A2, CYP2E1, RELB, ALDH1B1, RAD51D,
FNDC8, TGFBRAP1, OR2J3, PYDC5, OR9Q1, DESI2, UTY, PLEK, PHF11, SCML4, NME5, CPA2, NPIPB7, CSNK2A2, PPP1R1C, DCAF7, RPE65, UTP4, TRERF1, OR2A42, ZNF727, NAXE, PYURF, PIGY, TGM5,
TMPRSS11D, SLC39A5, OR4X1, CTXND1, NPIPA6, ATP6V1E1, PPARGC1A, KCTD11, PPY, PCDHA2, FBXO25, DPPA2, NOBOX, NANOGP8, ADAMTSL3, OR2K2, HLA-DQB2, UGT2B10, KRTAP10-5, KLHL28, GPX5, GPATCH1, RANBP1, RAB18, DLGAP5,
CER1, LSM5, ACTR3, CRISP3, KLRF1, LYZ, GKAP1, FOLR2, ZNF30, ASAH2, OR5T2, PDZD9, HMGB1, GPR17, METTL25, PDPR, RBMS1, OR5AS1, MTPAP, KDM3B, CNGB3, OR5V1, BAZ2A, ARL10, NLRP8,
DCTN4, DNAH9, PPIAL4E, CXCL9, SYNPR, CACNA2D4, BPIFA1, ABCD3, PINK1, PIGN, RELCH, POLR3H, FYRD1, ZCCHC9, FAM236C, MGMT, ALPG, HACL2, KLK11, PRPF6, EXD1, MYH6, NANOS3, CLXN, ERCC3,
RECQL, OR8A1, PRR5, KRT78, OR8G3, SH2D4B, GLMN, CXXC1, DMAP1, UFL1, SNX31, TMEM202, JADE3, PARL, OR8G5, ATPSCKMT, CAMKMT, PREPL, DIPK2A, PPIA, SGMS2, POTEI, ANXA8L1, ZNF761, RAB40A,
TTPAL, NBPF6, SLC27A2, ADH1C, LMCD1, TCEAL6, LAMC2, ANGPT1, KRTAP10-1, CIB4, BMAL1, FAT2, CDC37, KIF5A, POU6F2, ZNF850, SEMA3E, PGAM4, CZIB, TMC8, NAV3, RAD51, TMEM265, OR4P4, EIF3K,
MAP4K1, SACM1L, CHST4, RPS4X, ZNF596, KIAA0408, MORC3, SLC5A2, DYNC2LI1, IDO2, SMCO3, NCF4, CRYBA4, H2AL3, OR52A1, TCIM, OR1L8, ZNF337, BMX, PATE1, TMPRSS11F, TAAR2, ZNF529, VPS13A, AREG,
ZNF140, ADAM29, UBQLN2, RIMBP2, SYCE1L, TBL1XR1, STC2, NFE2L1, C1QBP, HAO1, NIPSNAP3B, APOBEC3A_B, HDAC2, STIM2, DYDC1, EGFR, TMEM145, DLGAP3, TIGAR, ZNF883, TXLNB, RNASE13, ZSCAN16, AHSG, KRT2,
AKR1C1, CRYBA2, ITLN1, S1PR1, TTR, OR10S1, NAGK, MORC1, TBC1D12, PCDHB5, OR13H1, DHX36, OR2A5, MAGEB18, RBM33-DT, RYBP, OR52I1, SCYL2, LINC02762, DNAAF19, TPGS1, C1GALT1C1L, CSF2, TRMT2B, HOXB9,
TPH1, RNASEL, CILP, DUSP11, LY6G6F, RPL37, PROK1, RARB, EXOSC1, DOCK4, ZDHHC16, SERPINA7, CUBN, GOLGA6L9, CD5, PSMD8, LRRCC1, MMP24, HPGDS, PRB4, PRSS23, TRIM40, TTC23, TPBG, KRTAP10-2,
CELA2A, PCDHGA12, TNFAIP3, VDR, OR4K13, FNDC5, TLR5, HADH, CD74, ACTMAP, OR11G2, NIPAL4, GFI1B, NLRP3, TCHH, MMAB, MARS2, NR2F1, REEP5, MMRN1, STMN4, CD69, WDR4, NDUFV3, CRACD,
FAM111A, ARSJ, KCNJ3, PRMT9, COL19A1, FGGY, MSH6, OR6K2, RNF138, ZMAT1, ZFAND6, ITGAX, XRCC1, LPAR4, ADGB, NME2, ZAN, AOPEP, APOA1, MINDY4, ZNF749, DIRAS2, TBP, MARCHF2, FXYD4,
COG4, ZNF701, SPDYE5, LORICRIN, SPDYE21, HLA-F, IFITM1, LYN, IFT70B, LARP1B, MB, HAX1, IPCEF1, ADAP2, TEFM, TSPAN6, NUDT15, TNFSF10, ZNF48, FBXO40, RPL39, PDCD6IP, KLHL15, FLRT2, GPR141,
DHRS2, TSPAN8, TTC21B, PRKN, GSTA1, TGFBR3, LY6E, CCNA2, PRDX2, THSD8, CRIPT, TBX22, THOC3, CAPN8, SPHK1, ADAM21, COX16, SYNJ2BP, SYNJ2BP-COX16, OR5M10, RGN, ZNF223, HJV, POGLUT3, CERKL,
ENKUR, DUSP21, OR5M8, PRXL2C, KLF9, EFNB2, KLRB1, PCDHB4, ZNF664, CALD1, MRPS23, CYP4Z1, CRACR2A, TBC1D17, PLN, NDUFV2, PARPBP, NUP37, ZNF208, CYP2C8, FCRL4, TRAPPC13, SHLD3, OR5M9, FAM25G,
DNPH1, TDRD3, RAD54B, COL17A1, ANGEL2, LGALS12, TENM2, PDP2, IL20RB, ZNF852, KLHL3, CCDC169, PMVK, CCDC169-SOHLH2, TSC2, ZBTB42, HELQ, MRPS18C, FLT3LG, CAB39, INSM1, SCN3A, DUSP18, SGPP2, POU2F1,
OR8D4, ZNF366, ATP1B3, DPEP2NB, SPATA45, MDH1B, FASTKD2, SRD5A1, NSUN2, HOXC4, SLC5A5, RPGRIP1L, YBX2, SLC25A37, MYCBP2, NTF4, PLRG1, CCDC82, JRKL, MT1H, INA, TAC3, KIAA0232, IFNGR1, SPINK1,
PTGIR, WHAMM, ADAM18, TANK, SBSPON, NEIL3, JAK2, GLIPR1L2, EGLN2, PTPN23, OR14K1, GPR55, ABI2, ZNF670, CRYBG3, IFNA1, MPZL3, PMS1, ORMDL1, MS4A8, MED24, ANO6, MRM1, HFE, LRIT2,
CHRM3, ASCL1, XRN2, SPART, MTX3, ARHGEF33, THBS4, HSD17B6, LMO7, SLC14A1, CALCRL, RAB29, OMP, FMNL1-AS1, AADAC, SH2D2A, DNAJC9, PRRT3, ZNF212, RAB15, VIM, VWA3B, MAGEB1, CHCHD5, GCC2,
ARSI, SLC35B1, MVK, PTX3, OR1E1, RTCA, GLI4, SPMIP10, KRTAP3-2, HNRNPC, NLRP2B, FAM117B, GTPBP1, TSPAN7, CCDC157, KLHL31, RGMB, RWDD2A, SPARCL1, PDCD6, UBE2K, ELP4, IMMP1L, TRIM51, DPYSL3,
NXPE1, TMEM41A, PACSIN1, SLCO1B1, NPC2, ALG3, PON3, EEF1AKMT4, OR13G1, CCDC174, ZBED5, PDZK1, KLK6, FPR2, CCT7, MIURF, NAE1, SLC25A35, CCDC179, EFNB1, CFAP144, ZFX, BANP, CEP85L, THOP1,
SPMIP11, SLC39A13, LYPD6B, SPRR4, TENM3, WNT2, HHLA2, SLAMF8, CBLN2, BCAT2, KRTAP7-1, PLPPR5, BATF, ARMCX5-GPRASP2, SLC4A9, HTATIP2, OR4C11, RIBC1, ANXA7, CFDP1, COLEC12, UBA2, SPDYE16, RNASE3, KLHL25,
CD1B, ALPP, OVCH2, TAPBPL, M6PR, DYNAP, EVI2A, DALRD3, TMEM248, RNF43, TRIO, ZBTB8B, ACTR8, TRIM55, PIGR, MFSD1, RBMY1J, ESS2, NCAPG, COBLL1, SLU7, SLC1A1, SLC25A21, OXSM, RBMY1B,
ZSWIM8, NEDD1, AKAP12, ZNG1F, KCNIP4, PIK3CA, CST7, DNAJC2, SWI5, VRK1, PRMT8, RCC1, PDE1A, ARK2C, KCNE4, ATP6V0E1, DDX49, SPAG6, SLPI, ZNF648, MYO1E, DEFB109B, NXF2B, ZC3H11B, CLCN4,
CCDC167, UGT1A6, COMMD2, OR5AP2, ABCC3, SERTAD2, MRPS18A, RNF146, RPS17, LRIT3, CCL15, KLHL4, PEPD, NAA50, ADNP2, KIAA0513, SCAF1, ATP6V1A, AMBN, TEX29, SNAPC1, OVGP1, PCDHA11, CFHR5, AFDN,
RNF128, KRT28, FAM81B, THBS2, GPR21, DERA, MAT1A, OR2AP1, TNFRSF1A, PDCD2, WDR83OS, DRC7, ZP2, PDK4, RNF141, RNF215, CERS2, RASGEF1B, ZNF532, NCLN, SLC3A2, CDH17, KRTAP12-3, PIK3C3, ZNF502,
KRT10, KRTAP12-1, PCTP, TYRO3, CGRRF1, PGPEP1L, KRT12, PSG9, TSHB, OS9, KRTAP19-8, HOXB7, KIF23, SPIDR, GGA1, DAPK1, DGKQ, IDUA, IFNW1, CDC20B, REPIN1, KICS2, TBATA, DOK3, CST9,
HIGD1B, ENPP4, PAFAH1B1, OR8J2, DOC2A, OR56B1, PACRGL, NTS, ZNF215, PABPC3, RSRC2, FCN1, LEMD3, SNX20, CENPF, ANKEF1, PELI2, ZDHHC22, CALHM3, PTCHD4, TCF7L2, LIPK, ZNF888, SLC35F4, EIF3H,
KTI12, ZC3HAV1, HSFY1, ARHGEF39, PCM1, STK33, NUDT4B, AKAP14, CDC7, MALT1, CTAGE8, DDI2, NT5M, KIF2A, SEC61G, PHLDB2, VEGFD, CDKN2C, AP1S1, NMRAL1, CA9, CDX4, ZNF583, SLC52A3, TM4SF1,
HSPA6, DPEP3, STK38L, PYHIN1, IFNE, PDYN, ZNF251, OLIG1, ZNF93, ZNF23, GPR34, REG4, OTUD6A, RPS6KA6, TPR, ODR4, MYL3, MAGED2, CENPC, LDLRAD2, NUTM2B, NUTM2A, TGIF2, TNXB, EFCAB7,
FBXO24, APPL1, KRT40, FBXO16, CTSO, GIMD1, FCGR2A, DCTN5, PALB2, VCX2, OR5H6, R3HDM2, NLGN4Y, LGALS9C, KISS1, LAPTM5, TLCD5, DLX1, TLCD4, CLIC3, ELF5, PKN1, MLC1, XDH, DPP10,
ASF1A, RBM26, GPR139, DAZL, OR1C1, STEAP1B, OR2T5, IFI44, CCR1, CLRN1, MAPKAPK2, CLCA1, DENR, RBM18, FTL, TMEM132E, SLC25A2, TRIM39, CLEC4F, HSPB2, PROX1, AGBL1, SLC35C1, CFAP73, SCAP,
DQX1, PODN, DTHD1, TASL, TRIM21, ARHGEF38, ZFAND3, AKR1B15, EIF4EBP3, OR14I1, CLDN7, SLC6A3, NPNT, OR2L3, DNAAF4, YTHDC2, MSMO1, UBN1, SLC9B2, NREP, NSD3, CEP85, BTG2, ASNS, HEXIM2,
ABCB6, TMC3, TTLL3, TMEM214, AP4S1, NRXN3, MID1IP1, USO1, ADAMTS12, CSN1S1, SCPPPQ1, SLC22A12, DEFB103A, UBE2QL1, EFCAB3, MEI4, CPPED1, HAVCR1, SELENOM, STK35, TAF2, SLC35B4, TBC1D3L, OLFML3, SLITRK1,
PPP2R2B, VTA1, OR8H2, OR13A1, KBTBD2, SPATA21, RNFT1-DT, DEFB105B, RERGL, MAGEC1, AGXT, ZNF763, SPAG11A, NXPE2, SUMO4, ACER3, PGM1, ITGB3BP, OR2T3, POGK, ISCA2, LYSMD1, RPL28, MARK4, SRP54,
MRGPRX2, SLC22A15, SCARA3, CRYBG2, GLRX3, ANKRD30BL, CCDC27, TMEM97, PSMD3, RNF31, FOXR1, PCDHA6, MTMR2, ANKLE2, GALNT11, ADGRG5, CPAMD8, BCL2L2, PRPH2, KIDINS220, ACTN2, TMEM72, TARP, TMC4, TIFAB,
TNN, AKAP8, SIGLEC7, POM121C, DNAJC21, CTNNA3, MED6, CLCF1, PPP3R1, TTC39B, CCDC61, FAM184A, SLC39A10, IL24, KLRG1, ALOX5AP, BIN3, KRTAP9-1, TRAPPC6B, OLIG2, TCHHL1, ELMOD2, VCX, IDNK, TMC1,
RSPH4A, SECISBP2, EIF1AY, WDR44, GPR42, TFAP2A, TMEM119, GRIA4, SFRP4, BAAT, OXA1L, UQCC1, SPATA3, CCL20, ERVV-1, GOSR2, STPG3, GPR61, MROH9, LIPF, MTARC2, UBL5, CIMAP1C, OR8S1, MBNL2,
SARAF, ZNF81, LAMP5, LOX, EPCIP, POU2F3, SUSD6, VCX3B, ITGA5, TMED3, CYTIP, AMHR2, LRRC39, TMEM147, DEFB134, KLHL10, CLEC7A, VIPR2, OR6Q1, DRC11, SUPT20H, OR5A1, RRP1B, EHHADH, ACO1,
RAB30, LRRC37A2, TRUB1, GZF1, USP44, UTP25, SEH1L, LTBP3, ALG13, USP33, PMP22, NUP188, DOLK, GJC3, SERPINA10, CTDSPL2, STRIT1, CD300LB, NEB, CENPU, KIR2DL4, OR4C12, FKTN, CEP290, TMTC3,
CEP135, CRTAM, FBN2, LMOD2, KNSTRN, DMAC1, FAM193A, PVRIG, ITFG2, LRCH3, OCLN, PHC1, DDIT4, TMEM209, BDH1, FDFT1, VHLL, RNGTT, CTLA4, CRTC2, ACSS3, MAP3K11, KRTAP9-8, FOXJ3, TSEN34,
BMP4, ADIPOR1, TAF5L, URB2, GLT6D1, TCEA3, ITGA2B, TUBG2, CD9, ZNF691, UBE2D2, NUTM2F, RNASEH1, PRKRIP1, PI4K2B, NDUFB3, N4BP1, TXNL1, WDR7, SLC48A1, SLC16A4, FGF5, OR10C1, GAL3ST4, LGALS3,
MGAT4C, SLC38A1, STMND1, NAMPT, TXNDC11, FOLH1, ADD1, LRRC2, LRRC3C, KRTAP20-2, SURF4, TRIM58, TOMM40L, MDGA2, DNAJC16, AIFM2, PAICS, SERPINB13, OR10J4, TMEM42, PSMD14, CLCA4, HMG20B, FOXJ2, SEC14L2,
PCDHGC3, MINPP1, PROSER2, ENTPD5, THSD1, CCL3, BBOF1, LCE5A, BUD13, VWA8, CCDC71, RSPO3, FER1L6, KRTAP24-1, TRIM67, ADH1B, SLC25A46, CD84, BRK1, IL4, COG6, ZNF211, VSIG2, SERPINE1, FUT2,
CRLF3, CTSS, GABRB3, AKR1B10, PROC, RGSL1, RP1L1, AGR3, CAPN6, RSPH10B2, EDAR, SLC25A26, MRPL4, OR52K2, CLDN14, FEZ2, SLC7A8, FANCI, UPRT, SLAIN2, GARIN4, PTGER1, EXOSC9, SDR9C7, FIGN,
KLHL2, CLEC9A, CD38, EBLN1, SLC5A12, HLA-DQA2, OAZ1, HERC2, CERS4, MTRFR, RBBP5, COLEC10, CDK18, MIER1, DNAI4, ZNF595, MAP2K3, MUC6, ELOVL4, SYCP1, IFI35, RAPGEF4, CX3CR1, RBM10, NGRN,
MS4A3, B3GNT6, FBXL5, ZBED11, DCX, NUDT19, WARS2, CCDC80, NRBF2, NAA60, ZNF597, XRCC4, NPSR1, GLIS3, JAM2, MIER3, GPHN, ABCD2, SNX10, CLIP4, ETHE1, NHERF4, COX7B, GTPBP6, TBPL1,
THUMPD2, OCIAD1, TIMCC, AARS2, PTPRZ1, UQCC4, ENO3, GH1, TCP11X1, GEN1, SNX11, ENSA, GNAI3, NPAT, CMC1, NOXRED1, FAM47B, CABIN1, SERPINB3, SERPINB4, EYS, MYZAP, SETMAR, FDXACB1, FTCDNL1,
CYBB, RNF175, OAS3, GDF10, OLA1, ANKFY1, CD33, XYLB, LCE3A, TNIP3, ACADL, RPS6KB1, TUBD1, GNB4, ZKSCAN2, DCPS, LMBR1L, ZNF235, CD48, INPP4A, RPL14, ANK2, VLDLR, CCR5, MXRA7,
MINDY3, FAM171B, OR1L4, FMR1NB, MRPS2, ERI1, PDE6C, DPYD, ADIG, PWWP3B, KIAA2012, IMPG1, ZFP42, ATAD5, STYXL2, ANGPT2, ZBED8, ZBTB6, RPL35A, DYNLRB2, SULT6B1, ZNF415, SLC28A2, HSFX2, HAO2,
HAMP, AMPD3, SKIC8, RBM12B, NEFH, ZNF280C, RFTN2, IQCB1, PAK4, TAAR9, PCP2, OR51B4, GID4, ATPAF2, SELENOV, EPSTI1, PCDHB15, RIMS2, TREM1, OR52A5, ZSCAN30, SCN2A, DNAJC25, DNAJC25-GNG10, ADGRL4,
ZNF536, SPATA31A5, GABRA3, AP1G2, UCN3, ZNF133, ZNF28, IRF2, NFKBID, CCDC86, SPATA31A7, CLDN20, ASZ1, GPHA2, PHF20L1, ELAVL2, ADTRP, PATJ, ITGB8, DEFB104A, ADPRH, BIRC6, WDR17, JAK3, GFRA1,
KLHL14, LRRC46, PARP4, FGL1, IGSF22, SRSF6, CLEC5A, METTL2B, SMIM26, ADGRV1, F5, PCDH20, FANCE, SPATA31A6, LAG3, ACOT8, ZSWIM3, MOB1A, ZNF175, RPF2, WTIP, SPDYE11, UBL4B, SPDYE17, SPDYE12,
GAL3ST3, CHRNA2, CCDC43, EFEMP2, ZNF34, PRDX1, LRTM3, ZNF224, ANKRD65, GPRC5B, NXNL2, SCUBE2, AP2B1, DLST, ZNF684, DEK, DLC1, ATOX1, POLD4, B3GNT3, ADGRG1, TNS1, FBLN7, HUWE1, CCDC187,
GLB1L3, GPR137C, STAP1, RBP4, MRPL19, PIP4P2, BFAR, RPIA, PARN, LYRM2, EIF2AK3, PHOX2A, EDNRB, ZNF692, CPT1C, SLC35E3, CSMD3, MAGI1, C1QTNF1, IL1B, TRIM49D2, ATE1, DOK5, DUOXA2, ATP6AP2,
XRRA1, SPCS2, ERC1, LDHA, CHST6, INTS6L, POU4F3, AGO3, EXO1, CD109, CRB2, ST3GAL4, HIP1, MSH4, SLC35H1, ZFP90, SULT1A1, CD40LG, CTCF, SLC25A53, MPG, USP53, RBM46, TVP23A, HSBP1L1,
KCNJ2, UBE2S, H2BW2, SPICP3, FLII, CAMLG, SIRT1, TBCCD1, OR5AK2, ACSBG1, MTPN, EPDR1, SCLT1, TRIM64B, AMTN, UBXN2A, AKAP11, TRMT10A, MTTP, CFHR1, THOC6, BCAT1, KNG1, PLA2G5, KANK3,
GJA10, GOLGA6L2, ANKRD2, FAM222A, FAM236A, SP4, KLRC4, RBMX2, ZNF845, MYLIP, RPF1, TMSB10, TRAF3IP3, UGCG, IL18RAP, ADAT3, RCHY1, SCAMP4, OCM, GLOD4, MRM3, OR10W1, ANKRD6, MS4A6E, CFB,
P2RY4, AANAT, DDRGK1, CES2, PNPLA4, CIAO2B, MIDEAS, TBC1D22B, DNAJA2, SPANXA1, SPANXA2, CCDC196, CCL16, ATP1A4, LGMN, CD70, CCL4L2, SERTM1, RNF135, ACSM2B, FOXD4L5, DIS3L2, SDSL, OMD, SEC11A,
DEPDC4, CPHXL, KIFC2, MGA, DDAH1, MYB, ZNF830, NDRG4, TMEM178A, ARHGAP19, ASB1, OR2M5, LGI1, RAB11A, OR52E2, TMOD4, PSMD10, NPBWR1, TFRC, ZSCAN2, RAB5B, IFT74, CRTAP, TRAIP, PDSS2,
APOH, DMBT1, ATP2C1, BACH2, FAM177A1, MTCL2, OR2I1, RAP1A, TMPO, TAOK1, IGBP1, AP2M1, ZFP57, AP1AR, BEX4, FOXD4L4, FOXD4L1, PLG, SPPL3, OR2T34, RGPD1, WFDC8, KRT84, FAM177B, PIRT,
ASTL, ZNF410, CEP78, CASC3, LEMD2, ZBTB45, SRARP, TMEM69, KRT13, GPBP1L1, FERMT3, AKNAD1, ZPR1, TMEM254, MRNIP, NLRC4, TUBA8, MGST3, ZNF382, MOB2, FMR1, PLSCR3, TPRN, PI4K2A, CYP2J2,
TMPRSS11E, NRN1, SPMIP6, TMEM86A, ADCK2, SMPX, ASB11, P2RX6, ATP5PB, PIK3CB, DEFB107B, RPUSD2, UGT2B28, ZNF625, RAD50, TMEM236, GLYATL1, MOGAT1, FAHD1, TMEM260, SNRPF, SERTM2, NDUFS6, GPSM2, HS3ST2,
NHLRC1, PRRT4, SMAD4, GNAO1, FAM124B, TXNIP, MGAM, GASK1B, TFAP2D, ARSK, SKIC3, CHRM5, ZNF660, SPIRE2, TBR1, CXCR1, SLC2A10, DLX4, PAX7, VIRMA, AMER2, QTRT2, OCRL, PSMA2, SEPTIN6,
RIGI, RHBDD2, KBTBD8, KCNJ10, CCT5, MBD4, OR4C5, LARS2, DEGS1, PSMD4, PKN2, SLC17A8, INPP4B, CLIC6, MFF, MYH7, CCDC136, FSHR, EDEM1, TNNI2, LINC02610, NEUROD2, SLC19A3, OR5B2, GPR68,
CEP41, CIMAP1D, TUBG1, PLSCR4, TBX19, GPR22, MSH3, SLC41A3, DHFR, NBR1, BRCA1, RHOJ, HLA-DRB5, PLEKHM2, ERVK3-1, CREB3L2, AKR1D1, MSGN1, SLC22A24, ABCG4, ZNF75D, ZNF449, PLGLB1, PLEKHH1, SMG8,
OR10A3, MAP1LC3C, HCN3, OR10H5, DVL3, USP7, PLEKHG3, IL6R, ACAP1, MORN4, RFESD, MAGIX, PDGFD, FIP1L1, FUT7, PI15, CXCR2, MAPK15, EPGN, KRT14, ZNF618, SULT1C4, APBB2, APBA2, TMPRSS4,
CTBS, LAMTOR4, GYPB, PANX3, SGO1, OR4Q3, CAPN1, CASD1, SLC25A3, PPP1R13L, KRT15, SYTL5, SCAMP1, H2BC15, H2AC11, NR1I2, RNASEH2B, WDR77, ANKRD40, FPGT-TNNI3K, KRT80, HLTF, STXBP2, GNG2, EFTUD2,
CLEC3A, ZNF277, CYP3A43, KCNU1, GABRA1, CHURC1, BBS12, PERP, LAX1, KCNN1, NCBP2L, PRELID1, CFAP57, RAB24, SPATA31C1, ART4, RTKN2, ENTPD1, POLH, TRIM13, ZBTB9, SLC38A2, CPLX4, BRMS1L, OR2A12,
OR52D1, ZNF510, ZMYND10, GRID1, SPINK6, TSPO2, RMC1, COL14A1, ING4, RFPL3, SLC11A2, PRKAG3, TH, SLC26A9, PLEC, GCNA, TMEM258, FEN1, FADS2, CLEC10A, TTLL13, CGNL1, DEPDC1B, AAK1, H2AC1,
DDX52, RDH11, OOSP4B, LETMD1, MYC, SCYGR10, EPB41L5, APCS, C4BPA, SLC44A4, CR1, HOGA1, IL37, VAPB, ARL11, IL33, LRRC19, TMEM207, OR5K1, PPP1R2C, SPANXN1, RNASE12, FPR1, OR5L2, H2BC9,
ZFPM1, LRRC74A, ANGEL1, ATG16L2, GLS2, YJEFN3, USP48, UGT3A1, RCSD1, UBAC2, MRGPRX1, NME7, BLZF1, RBM14-RBM4, GAGE12B, CCDC152, PTOV1, MYH2, SORBS2, MS4A1, POLDIP3, KIFAP3, DEFB108B, FRS2, DARS1,
GFOD2, HAL, SPPL2A, TAF4B, JAKMIP3, C1QTNF4, ZNF786, SLC2A9, UNC50, COA5, LAMA2, CFAP107, BFSP2, SETDB1, RBM19, GBA2, SAXO1, RRAGA, CEP44, H3C13, GMIP, MILR1, TRIP11, LHFPL7, DTD1,
H2BK1, ABHD14A-ACY1, IKBKG, ESX1, LRRC55, DDX3X, DORIP1, HMGB3, BET1, SLC15A3, ALKAL1, MRPL49, NTRK2, FAU, DIPK1C, TDRP, SNX24, NAT8, STAB2, MUC22, CCN3, SEC16B, ITIH1, NECAB2, AS3MT,
PLK4, TRARG1, TBC1D22A, OR1L1, NEXN, NFIB, TTLL12, NEUROD1, FBXW8, MEA1, KIT, CCL19, PKP3, LYST, ZMYM4, P2RY14, DDOST, BTLA, RAG2, IL17B, RNF212B, GOLGA6C, LPGAT1, ZMAT2, RAVER2,
GPC6, PSAT1, MSRB3, EXOSC4, PCDHB10, TEX101, CCT4, COMMD1, TAAR1, DDX10, TUSC3, MDH1, LAIR1, FCN2, PTGFR, ADD2, PARK7, ZNF253, SPMIP2, RSL1D1, SOST, HIVEP3, NFYC, AGPAT4, CFAP221,
MAP3K15, ARF4, C8B, FGF6, GPX3, MIA3, PSG11, ADAT2, GUCY1B1, GLT8D1, DUS4L, SMCP, DCDC2B, CRYGS, ZNF549, ZNF217, ZNF878, S100PBP, ZNF766, TAS2R9, CALCOCO1, HMOX1, RUFY4, ASAP1, CEACAM5,
CDK14, EFCAB5, ZNF439, DMKN, CYLC2, NEURL3, LCE3B, TKTL2, BAG2, COQ3, AP1M2, ACER1, DEFB107A, MANBAL, IL38, CYP3A5, PLXDC1, ITCH, KRTAP10-3, HSD17B3, DEFB112, PNRC2, CDO1, MLANA, PROP1,
ZNF841, RASGRP3, ZNF432, FGF1, TBCEL, KL, RNF207, MSH5, ZC3H15, TRIM14, CCL25, CYP26C1, CNIH2, SPRR2G, PPIAP39, KIAA1958, SOWAHA, SLC9A1, ACYP1, RMDN2, PDPK1, DHRS11, NIPSNAP3A, AFAP1L1, LSM12
